Gene list: Leukodystrophy
Species: Homo sapiens
Database: Enrichr library Rare Diseases GeneRIF Gene Lists
Set type: genes associated with a disease
Resource: https://www.ncbi.nlm.nih.gov/gene/about-generif

Genes (101):
MTR, GBA1, GALC, GFAP, GJC2, SLC6A3, TUBB4A, SDHB, MMACHC, EIF2B2, AARS2, ISCA2, EIF2B3, COX10, GAA, AIFM1, NCAM1, CCL2, SNCA, COA7, SLC6A4, COX8A, PYCR2, IBA57, VPS11,
CLCN2, LMNB1, AIMP1, NKX6-2, DHFR, IDUA, CHIT1, GJB1, COL4A1, HSPD1, IAPP, HYCC1, AIMP2, ACER3, GPM6B, MCL1, PLP1, POLR1A, CYP27A1, MTRR, TUFM, SOX10, ELF2, GBE1, PEX6,
FA2H, ST8SIA4, MTHFR, OLIG2, PPP1R15A, C19orf12, MLC1, ASPA, SDHA, PEX1, CSF1R, POLR3A, GLRX5, RAVER2, LIAS, ARSA, EIF2B1, CXCL8, MPV17, STING1, NES, MRI1, PSAP, NOTCH3, TREX1,
POLR1C, POLR3B, NFU1, TNF, HIKESHI, OLIG1, PTGDS, GLA, AZGP1, PTEN, SMPD1, MAG, NDUFV1, SLC16A2, EIF2B5, EIF2B4, BOLA3, GFM1, SUMF1, POU2F1, NDUFAF1, COA8, GJA3, ATRN, SNCB,
HEPACAM
